Organism: Homo sapiens
Source: Enrichr library DisGeNET
Set type: genes associated with a disease
Resource: https://www.disgenet.org

Genes (20):
- CIB2 (calcium and integrin binding family member 2)
- FLVCR1 (FLVCR choline and heme transporter 1)
- ADGRV1 (adhesion G protein-coupled receptor V1)
- PDZD7 (PDZ domain containing 7)
- COL4A1 (collagen type IV alpha 1 chain)
- MT-TS2 (mitochondrially encoded tRNA serine 2 (AGU/C))
- C1QTNF5 (C1q and TNF related 5)
- CDH23 (cadherin related 23)
- CEP78 (centrosomal protein 78)
- PCDH15 (protocadherin related 15)
- RLBP1 (retinaldehyde binding protein 1)
- HARS1 (histidyl-tRNA synthetase 1)
- WHRN (whirlin)
- CLRN1 (clarin 1)
- MYO7A (myosin VIIA)
- USH1G (USH1 protein network component sans)
- PRPF3 (pre-mRNA processing factor 3)
- KCNV2 (potassium voltage-gated channel modifier subfamily V member 2)
- USH1C (USH1 protein network component harmonin)
- USH2A (usherin)

Gene set: Retinal blind spot
